GO term: response to electrical stimulus involved in regulation of muscle adaptation
Species: Sus scrofa
Database: Gene Ontology annotations
Description: Any process that results in a change in state or activity of a cell or an organism (in terms of movement, secretion, enzyme production, gene expression, etc.) as a result of an electrical stimulus. This process occurs as part of the regulation of muscle adaptation.
Identifier: GO:0014878
Parent terms: is a response to electrical stimulus; part of regulation of muscle adaptation
Aspect: biological process
Evidence codes: ISS sequence or structural similarity

Genes annotated directly (1):
- MYOG (myogenin): involved in, ISS
